Structure: hindbrain interneuron
Species: Danio rerio
Database: Alliance of Genome Resources curated wild-type expression
Description: Is a CNS interneuron that is part of the hindbrain.
Identifier: ZFA:0005209
Parent terms: is a CNS interneuron; part of hindbrain
Child terms with annotated genes: MiD2cm (5); MiV1 (1); MiD3cl (1); MiD3cm (6)
Aspect: zebrafish anatomy

Genes expressed here (6):
- pax2a (paired box 2a): (Segmentation:20-25 somites, immunohistochemistry) PMID:1361000
- dab1b (DAB adaptor protein 1b): (Larval:Protruding-mouth, RNA in situ) PMID:22364494
- pappaa (pregnancy-associated plasma protein A, pappalysin 1a): (Larval:Day 5, RNA in situ) PMID:25754827
- reln (reelin): (Larval:Protruding-mouth, RNA in situ) PMID:22364494
- evx1 (even-skipped homeobox 1): (Segmentation:10-13 somites, RNA in situ) PMID:11091087; (Segmentation:14-19 somites, RNA in situ) PMID:11091087
- isl1a (ISL LIM homeobox 1a): (Pharyngula:Prim-5, RNA in situ) PMID:15081375

Further genes annotated to more specific terms (6):
trpc7b, sema3aa, trpc5a, en1b, trpc3, kcna1a
